Organism: Caenorhabditis elegans
Source: WormEnrichr library Coexpression Predicted GO Biological Process 2018
Set type: genes predicted for the term from their co-expression with genes already linked to it

Genes (188):
acl-9, apc-11, arch-1, ari-1.4, arl-8, arv-1, arx-5, arx-7, atg-3, B0336.13, bath-41, bir-1, blos-1, blos-2, blos-4, bud-13, bud-31, C01A2.4, C07H6.2, C34D4.4, C47G2.3, C48B6.2, ccnk-1, cdd-2, ced-2,
cfap-20, cfim-1, cks-1, cni-1, cpf-2, cpsf-4, crn-1, csc-1, csn-5, cup-2, cwc-15, cyb-2.1, cyn-10, cyy-1, dad-1, dhfr-1, dlc-1, dpy-30, dscc-1, dxbp-1, emc-6, emr-1, ercc-1, exos-3, F25G6.8,
F26D11.1, F29A7.6, F35H10.5, F37F2.2, F44E2.6, F49C12.11, F53E10.6, fis-2, fkb-2, frg-1, frh-1, gclm-1, gfl-1, his-74, hmg-5, hpl-2, hsb-1, idi-1, inx-22, josd-1, kbp-1, kbp-2, lcmt-1, let-49, let-70,
lgg-3, lin-37, lin-52, lin-54, lmtr-2, lsm-1, lsm-4, lsm-5, lsm-6, M02B7.2, mals-1, mdt-10, mdt-8, mei-1, memb-1, mif-3, mlc-4, mog-3, mrg-1, mrps-16, mrt-2, mutd-1, mxl-1, mxl-2, ndx-4,
npp-18, nxt-1, nyn-2, otub-1, pal-1, pas-6, pbs-1, pbs-2, pbs-4, pbs-7, pdr-1, pfn-1, phip-1, pie-1, pmlr-1, popl-4, pos-1, prel-1, psf-1, psf-2, R02D3.8, rab-6.1, rad-51, raga-1, ran-1,
rbm-22, rbx-1, rfc-3, rnf-5, rnp-2, rnp-4, rpa-2, rpb-7, rpb-9, rpn-7, rsp-4, rsp-5, rsp-6, sam-4, serp-1.2, sftb-6, smo-1, snap-1, snpn-1, snr-2, snr-3, snr-4, snr-5, snr-6, snrp-3,
snu-13, sod-1, spcs-2, spr-2, spt-4, ssup-72, sut-6, swah-1, syx-4, T03F1.12, T13F2.2, tac-1, taf-10, taf-11.3, taf-13, taf-6.1, tin-10, tipn-1, tppp-1, trpp-5, trx-4, ubc-16, ubc-18, ubc-9, ubh-2,
ubl-5, vps-28, vps-29, vps-37, W04C9.2, W09G3.8, Y37D8A.25, Y39B6A.3, Y48A6B.3, Y57E12AL.6, Y57G11C.33, zipt-11, ZK973.9

Gene list: endosome transport via multivesicular body sorting pathway (GO:0032509)
